Organism: Danio rerio
Source: FishEnrichr library GO Biological Process 2018
Set type: genes annotated to a Gene Ontology biological process

Genes (51):
- adcyap1a (adenylate cyclase activating polypeptide 1a)
- adcyap1b (adenylate cyclase activating polypeptide 1b)
- appb (amyloid beta precursor protein b)
- camsap1b (calmodulin regulated spectrin associated protein 1b)
- cdh11 (cadherin 11, type 2, OB-cadherin (osteoblast))
- cdh4 (cadherin 4, type 1, R-cadherin (retinal))
- cdnf (cerebral dopamine neurotrophic factor)
- cyfip1 (cytoplasmic FMR1 interacting protein 1)
- dnaaf11 (dynein axonemal assembly factor 11)
- dtnbp1a (dystrobrevin binding protein 1a)
- fam161a (FAM161 centrosomal protein A)
- fam161b (FAM161 centrosomal protein B)
- frya (FRY microtubule binding protein a)
- fryb (FRY microtubule binding protein b)
- fryl (FRY like transcription coactivator)
- gdnfa (glial cell derived neurotrophic factor a)
- gpm6aa (glycoprotein M6Aa)
- gpm6ab (glycoprotein M6Ab)
- hs3st3l (heparan sulfate (glucosamine) 3-O-sulfotransferase 3-like)
- lect2.1 (leukocyte cell derived chemotaxin 2, tandem duplicate 1)
- LOC100001114 (LOC100001114)
- lrrc61 (leucine rich repeat containing 61)
- manf (mesencephalic astrocyte-derived neurotrophic factor)
- map2 (microtubule-associated protein 2)
- map4l (microtubule associated protein 4 like)
- maptb (microtubule-associated protein tau b)
- mns1 (meiosis-specific nuclear structural 1)
- mustn1a (musculoskeletal, embryonic nuclear protein 1a)
- nptx2a (neuronal pentraxin 2a)
- nptx2b (neuronal pentraxin IIb)
- nptxra (neuronal pentraxin receptor a)
- nptxrb (neuronal pentraxin receptor b)
- ocrl (OCRL inositol polyphosphate-5-phosphatase)
- plp1a (proteolipid protein 1a)
- plp1b (proteolipid protein 1b)
- ppp1r9ba (protein phosphatase 1, regulatory subunit 9Ba)
- ppp1r9bb (protein phosphatase 1, regulatory subunit 9Bb)
- prickle1a (prickle homolog 1a)
- rab13 (RAB13, member RAS oncogene family)
- rb1 (retinoblastoma 1)
- samd14 (sterile alpha motif domain containing 14)
- si:cabz01080295
- si:ch211-71m22
- si:dkey-224e22
- si:dkey-26i13
- slc25a46 (solute carrier family 25 member 46)
- stmn2a (stathmin 2a)
- stmn2b (stathmin 2b)
- stmn3 (stathmin-like 3)
- stmn4 (stathmin-like 4)
- stmn4l (stathmin-like 4, like)

Set: plasma membrane bounded cell projection organization (GO:0120036)
